Disease: bronchiolitis
Species: Mus musculus
Database: Rat Genome Database disease ontology annotations
Description: A lung disease that is an inflammation of the bronchioles, the smallest air passages of the lungs. It is caused by viruses and bacteria. The disease has symptom cough, has symptom wheezing, has symptom shortness of breath, has symptom fever, has symptom nasal flaring in infants and has symptom bluish skin due to lack of oxygen.
Identifier: DOID:2942
Synonyms: bronchiolitides
Parent terms: is a bronchitis; is a lung disease
Child terms with annotated genes: bronchiolitis obliterans (37); Viral Bronchiolitis (44); Diffuse Panbronchiolitis (6)
Evidence codes: IEP expression pattern; IMP mutant phenotype; ISO sequence orthology

Genes annotated directly (13):
- Adrb2 (adrenergic receptor, beta 2): ISO PMID:17687719
- Ccl11 (C-C motif chemokine ligand 11): ISO PMID:17297249 | severity, IMP PMID:15681407
- Cd40 (CD40 antigen): ISO PMID:19470255
- Cd86 (CD86 antigen): IEP PMID:20046053
- Cdhr3 (cadherin-related family member 3): ISO PMID:39299705
- Crp (C-reactive protein, pentraxin-related): severity, ISO PMID:21284715
- Cysltr1 (cysteinyl leukotriene receptor 1): IMP PMID:16337014
- Il17a (interleukin 17A): susceptibility, ISO PMID:20437253
- Il1b (interleukin 1 beta): ISO PMID:8608647
- Il1rn (interleukin 1 receptor antagonist): ISO PMID:8608647
- Il2rg (interleukin 2 receptor, gamma chain): ISO from ClinVar PMID:10794431
- Muc5b (mucin 5, subtype B, tracheobronchial): ISO PMID:15709052
- Ugp2 (UDP-glucose pyrophosphorylase 2): ISO from ClinVar PMID:25741868

Further genes annotated to more specific terms (73):
- Il13 (interleukin 13)
- Casp1 (caspase 1)
- Ccl2 (C-C motif chemokine ligand 2)
- Adora2a (adenosine A2a receptor)
- Adam33 (a disintegrin and metallopeptidase domain 33)
- Ccl5 (C-C motif chemokine ligand 5)
- Hmox1 (heme oxygenase 1)
- Ptger2 (prostaglandin E receptor 2 (subtype EP2))
- Edn1 (endothelin 1)
- Tnfrsf1a (tumor necrosis factor receptor superfamily, member 1a)
- C3 (complement component 3)
- Flt3 (FMS-like tyrosine kinase 3)
- Ormdl3 (ORM1-like 3 (S. cerevisiae))
- Nfkb1 (nuclear factor of kappa light polypeptide gene enhancer in B cells 1, p105)
- Tlr9 (toll-like receptor 9)
- Bcl2l1 (BCL2-like 1)
- H2-M2 (histocompatibility 2, M region locus 2)
- Sftpd (surfactant associated protein D)
- Tnfrsf1b (tumor necrosis factor receptor superfamily, member 1b)
- Postn (periostin, osteoblast specific factor)
- Stat5a (signal transducer and activator of transcription 5A)
- Nod2 (nucleotide-binding oligomerization domain containing 2)
- Nfkbia (nuclear factor of kappa light polypeptide gene enhancer in B cells inhibitor, alpha)
- Scgb1a1 (secretoglobin, family 1A, member 1)
- Il33 (interleukin 33)
- Ccl7 (C-C motif chemokine ligand 7)
- Gc (vitamin D binding protein)
- Foxp3 (forkhead box P3)
- Tnfrsf10b (tumor necrosis factor receptor superfamily, member 10b)
- Bcl2 (B cell leukemia/lymphoma 2)
- Muc1 (mucin 1, transmembrane)
- Klrk1 (killer cell lectin-like receptor subfamily K, member 1)
- Nos3 (nitric oxide synthase 3, endothelial cell)
- Tlr4 (toll-like receptor 4)
- Csf2 (colony stimulating factor 2 (granulocyte-macrophage))
- Muc5ac (mucin 5, subtypes A and C, tracheobronchial/gastric)
- Fas (Fas cell surface death receptor)
- Cx3cr1 (C-X3-C motif chemokine receptor 1)
- Ccl17 (C-C motif chemokine ligand 17)
- Tnf (tumor necrosis factor)
- Tslp (thymic stromal lymphopoietin)
- Il15 (interleukin 15)
- Il4 (interleukin 4)
- Cxcl10 (C-X-C motif chemokine ligand 10)
- Ptgdr2 (prostaglandin D2 receptor 2)
- Il13ra1 (interleukin 13 receptor, alpha 1)
- Vdr (vitamin D (1,25-dihydroxyvitamin D3) receptor)
- Ccr2 (C-C motif chemokine receptor 2)
- Il4ra (interleukin 4 receptor, alpha)
- Gapdh (glyceraldehyde-3-phosphate dehydrogenase)
- Gzmb (granzyme B)
- Pdcd1 (programmed cell death 1)
- Mbl2 (mannose-binding lectin (protein C) 2)
- Ccl22 (C-C motif chemokine ligand 22)
- Il6 (interleukin 6)
- Il1rl1 (interleukin 1 receptor-like 1)
- Cd274 (CD274 antigen)
- Ifng (interferon gamma)
- Cat (catalase)
- Cxcl11 (chemokine (C-X-C motif) ligand 11)
- Tap2 (transporter 2, ATP-binding cassette, sub-family B (MDR/TAP))
- Ace (angiotensin I converting enzyme)
- Tlr5 (toll-like receptor 5)
- Mucl3 (mucin like 3)
- Cxcl9 (C-X-C motif chemokine ligand 9)
- Il13ra2 (interleukin 13 receptor, alpha 2)
- Il9 (interleukin 9)
- Nos2 (nitric oxide synthase 2, inducible)
- Cxcr3 (C-X-C motif chemokine receptor 3)
- Mpo (myeloperoxidase)
- Jak3 (Janus kinase 3)
- Cd14 (CD14 antigen)
- Mmp9 (matrix metallopeptidase 9)
